# Antazoline H1-Antihistamine Action

Organism: Homo sapiens
Source: SMPDB, Enrichment Map gene sets

Genes (8):
GNG2, PRKCB, ITPR1, GNAQ, NFKB1, PLCB1, HRH1, GNB1

Identifier: SMP0057584
